GO0045814 negative regulation of gene expression epigenetic
Homo sapiens, miEAA, miRWalk GO mature

microRNAs (17):
hsa-miR-421, hsa-miR-296-3p, hsa-miR-26b-5p, hsa-miR-192-5p, hsa-miR-19b-3p, hsa-miR-215-5p, hsa-miR-130b-3p, hsa-miR-221-3p, hsa-miR-155-5p, hsa-miR-569, hsa-miR-16-5p, hsa-miR-424-5p, hsa-miR-1260b, hsa-miR-103a-3p, hsa-miR-340-5p, hsa-miR-34a-5p, hsa-miR-9-5p
